NONHSAG049854
Homo sapiens, miEAA, NPInter precursor

microRNAs (5):
- hsa-mir-137
- hsa-mir-196a-2
- hsa-mir-181d
- hsa-mir-194-2
- hsa-mir-411
